Organism: Homo sapiens
Source: miEAA, NPInter mature

microRNAs (4):
hsa-miR-33a-3p, hsa-miR-33b-3p, hsa-miR-186-3p, hsa-miR-455-3p

microRNA set: NONHSAG005848
